Organism: Homo sapiens
Source: miEAA, GO Annotations indirect mature

microRNAs (49):
- hsa-miR-19a-3p
- hsa-miR-4432
- hsa-miR-665
- hsa-miR-6756-5p
- hsa-miR-6766-5p
- hsa-miR-185-5p
- hsa-miR-590-3p
- hsa-miR-335-5p
- hsa-miR-4282
- hsa-miR-302f
- hsa-miR-6776-5p
- hsa-miR-940
- hsa-miR-4722-5p
- hsa-miR-6817-3p
- hsa-miR-363-5p
- hsa-miR-219b-3p
- hsa-miR-6501-3p
- hsa-miR-4524b-3p
- hsa-miR-203a-3p
- hsa-miR-4768-5p
- hsa-miR-323a-3p
- hsa-miR-1293
- hsa-miR-4483
- hsa-miR-7110-3p
- hsa-miR-4768-3p
- hsa-miR-124-3p
- hsa-miR-6840-3p
- hsa-miR-6720-5p
- hsa-miR-6742-3p
- hsa-miR-195-5p
- hsa-miR-1827
- hsa-miR-7702
- hsa-miR-6808-5p
- hsa-miR-377-3p
- hsa-miR-6833-3p
- hsa-miR-4789-3p
- hsa-miR-6893-5p
- hsa-miR-6512-3p
- hsa-miR-342-3p
- hsa-miR-4775
- hsa-miR-5571-5p
- hsa-miR-6745
- hsa-miR-4696
- hsa-miR-6873-3p
- hsa-miR-139-3p
- hsa-miR-451b
- hsa-miR-8485
- hsa-miR-125b-5p
- hsa-miR-6849-3p

microRNA set: lipid oxidation (GO:0034440)
